# regulation of endocytosis

Organism: Sus scrofa
Source: Gene Ontology annotations
Aspect: biological process
Evidence codes: IBA biological aspect of ancestor; IEA electronic annotation

Any process that modulates the frequency, rate or extent of endocytosis.

Genes annotated directly (4):
- OPHN1 (oligophrenin 1): involved in, IBA; IEA
- PPP1R21 (protein phosphatase 1 regulatory subunit 21): involved in, IEA; IBA
- SPHK1 (sphingosine kinase 1): involved in, IBA; IEA
- STON2 (stonin 2): involved in, IEA; IBA

Genes annotated directly: involved in, IBA (6):
PACSIN1, PACSIN2, PACSIN3, RAB14, RAB4A, RAB4B

Genes annotated directly: involved in, IEA (9):
SYT7 ARAP1 BIN1 CD22 SGSM3 HIP1R RUFY1 PTPN1 CDH13

Further genes annotated to more specific terms (136):
CBL, CALY, DGKQ, ARRB1, UNC119, GSG1L, COLEC11, MYO18A, TFR2, ANKRD13D, COLEC10, EGF, ADIPOQ, AXL, SMAP1, HIP1, APLN, DAB2, CCDC32, LOC100739707, CDC42, NUMB, A0A8W4FCP5, ACADS, AZU1,
APOC3, ACTB, SMPD1, LYAR, GAS6, RAB27A, NEU3, USH1G, IQSEC1, PRTN3, SOD1, CLEC7A, DGKD, LMAN2, STAP1, CD47, LOC102161654, DRD4, IL2RG, ITGAV, LRPAP1, IL2RB, MERTK, ALOX15, LRRK2,
IQSEC2, C3, FCN2, ANKRD13A, SNCA, TAMALIN, SFTPD, AAK1, APOE, RACK1, UBQLN2, SUSD4, PLSCR1, ACTG1, IQSEC3, SRC, NR1H3, AHSG, TULP1, ARRB2, SERPINE1, NCDN, RAB21, VEGFA, VAC14,
CYBA, F2RL1, CAMK1D, VTN, FGR, PLCG2, HFE, PCSK9, NR1H2, BICD1, CALR, TREM2, TF, MBL2, CLN3, ARC, NLGN1, HCK, RABEP1, SYK, CD63, APOA1, DYSF, CLIP3, PPP3CB,
RNF216, ITGB3, SFRP4, RSPO1, PTPRC, LOC100736623, BMP2K, VPS28, TGM2, PIP4P2, LOC110260307, ANKRD13B, MBL1, CLU, LETMD1, PPT1, TUB, C2, GREM1, FLOT1, DKK1, IL15, DLL1, ANKFY1, LDLRAP1,
FMR1, LRSAM1, APLNR, WNT3A, PROM2, SNX33, NOC4L, ITGB2, SIGLEC1, ATAD1, TBC1D5

Identifier: GO:0030100
Parent terms: is a regulation of transport; is a regulation of cellular component organization
Regulates: regulates endocytosis
Child terms with annotated genes: negative regulation of endocytosis (23); positive regulation of endocytosis (81); regulation of receptor-mediated endocytosis (63); regulation of pinocytosis (8); regulation of phagocytosis (53); regulation of synaptic vesicle endocytosis (6); regulation of ubiquitin-dependent endocytosis (1); regulation of caveolin-mediated endocytosis (5)
